skeletal muscle acetylcholine-gated channel clustering
Canis lupus familiaris, Gene Ontology annotations

The accumulation of acetylcholine-gated cation channels in a narrow, central region of muscle fibers, in apposition to nerve terminals.

Identifier: GO:0071340
Synonyms: skeletal muscle AChR clustering; skeletal muscle nicotinic acetylcholine receptor clustering
Parent terms: is a receptor clustering; part of postsynaptic membrane organization; part of neuromuscular junction development
Aspect: biological process
Evidence codes: IEA electronic annotation

Genes annotated directly (3):
- RAPSN (receptor associated protein of the synapse): involved in, IEA
- MUSK (muscle associated receptor tyrosine kinase): involved in, IEA
- LRP4 (LDL receptor related protein 4): involved in, IEA
